rRNA binding (GO:0019843)
Caenorhabditis elegans, WormEnrichr library GO Molecular Function GeneRIF Predicted zscore

Set type: genes predicted for the term from their co-expression with genes already linked to it

Genes (200):
rev-3, rha-1, msh-6, B0391.8, C16A11.4, jmjd-1.2, rsa-2, nos-3, rmh-1, ttc-17, nol-10, vps-51, knl-2, bath-19, him-1, pro-1, F55F10.1, mut-7, K05C4.4, Y79H2A.3, lrg-1, K06B9.4, egl-45, F58G1.2, apc-17,
D1044.6, snpc-1.4, fcd-2, F52C6.3, Y49F6C.2, hrpu-1, riok-2, sel-5, puf-12, egl-27, F10G7.9, spd-1, R02F2.7, cey-4, mel-46, C30G12.6, duo-1, met-2, T14B4.1, C32D5.10, tebp-1, phka-1, Y57A10A.4, C09D4.4, nrde-1,
wrn-1, scc-1, gldr-2, C50F2.2, nefr-1, him-6, cyk-4, smgl-2, let-716, ddx-19, rtel-1, Y37H2A.18, tam-1, pis-1, sas-7, dpy-26, xnp-1, aap-1, F59A3.2, ints-2, B0511.12, C50B6.3, xpo-1, rpoa-2, wnk-1,
F01G4.4, spdl-1, atl-1, ztf-1, nap-1, C06A5.3, F13H8.2, npp-6, bath-3, C16A11.3, rha-2, dcaf-1, Y32B12B.2, R05D3.12, F54D10.4, bath-7, heri-1, gla-3, cbpl-1, polq-1, dnc-1, dis-3, nfx-1, Y48G1C.12, picd-1,
nucl-1, F25H2.12, taf-2, hcp-4, mre-11, F53C11.5, mask-1, ced-4, emb-30, pid-5, rad-54.L, mel-28, M04F3.5, ddx-10, clk-2, dog-1, dph-2, ints-11, utp-20, trmt-6, ani-1, snpc-4, C06E1.9, R119.1, spr-5,
pig-1, set-14, scc-3, smc-6, bmk-1, ZK809.5, T11G6.5, bath-34, ssb-1, zyg-9, C18H2.2, Y61A9LA.10, glp-1, xpf-1, vbh-1, bltp-2, F57C9.4, msh-5, algn-8, dna-2, vps-8, M01E11.1, usp-48, brf-1, chk-1,
dkc-1, Y53F4B.9, cdk-11.1, mes-4, gro-1, F56G4.6, B0001.2, Y46E12BL.2, smc-5, smc-4, Y50D4A.1, brc-1, apc-1, M01F1.8, nol-58, F59H6.2, pola-1, toe-1, ZK1127.5, znf-236, ekl-4, zim-3, rrf-3, dcr-1, spk-1,
K10C3.5, rbm-26, mtcu-2, snrp-200, bop-1, fbxa-198, C16C8.21, ztf-8, npp-7, btf-1, tpxl-1, npp-3, sin-3, Y48G1BM.6, ced-5, fbxa-197, thoc-2, klp-19, tbcd-1, swp-1, mes-3, imb-3, oxi-1, pqn-59, garr-1
